parathyroid carcinoma
Danio rerio, Alliance of Genome Resources disease annotations

An endocrine gland cancer located in the parathyroid glands located in the neck.

Identifier: DOID:1540
Synonyms: carcinoma of parathyroid gland; malignant neoplasm of parathyroid gland; malignant neoplasm of the parathyroid; malignant tumor of parathyroid gland; neoplasm of parathyroid gland; parathyroid carcinomas
Parent terms: is a carcinoma; is a Parathyroid Cancer
Evidence codes: IEA electronic annotation

Associated genes (2):
- mt-atp6 (ATP synthase 6, mitochondrial): implicated via orthology, IEA based on ATP6 (Sce)
- cdc73 (cell division cycle 73, Paf1/RNA polymerase II complex component, homolog (S. cerevisiae)): implicated via orthology, IEA based on CDC73 (Hsa) | marker via orthology, IEA based on CDC73 (Hsa)
